Phenotype: Neoplasm of the pharynx
Species: Homo sapiens
Database: Human Phenotype Ontology gene annotations
Description: A neoplasm originating in the pharynx.
Identifier: HP:0100638
Synonyms: Neoplasia of the pharynx; Pharyngeal neoplasm
Parent terms: is a Neoplasia of the nasopharynx

Genes with this phenotype in their diseases (2):
- PRKAR1A (protein kinase cAMP-dependent type I regulatory subunit alpha): Carney complex (ORPHA:1359, occasional)
- PDE11A (phosphodiesterase 11A): Carney complex (ORPHA:1359, occasional)
